Compounds and their targets, Probes & Drugs
Organism: Homo sapiens

PD083177: MTOR (biochemical pActivity 8.8); PIK3CA (biochemical pActivity 6.02)
PD081997: MTOR (biochemical pActivity 8.85); PIK3CA (biochemical pActivity 7.34)
PD082694: MTOR (biochemical pActivity 8.87); PIK3CA (biochemical pActivity 6.61)
PD084652: MTOR (biochemical pActivity 8.89); PIK3CA (biochemical pActivity 7.16); PIK3CG (biochemical pActivity 6.91)
PD083320: MTOR (biochemical pActivity 8.9); PIK3CG (biochemical pActivity 7.0); PIK3CA (biochemical pActivity 7.64)
PD083450: MTOR (biochemical pActivity 8.92); PIK3CA (biochemical pActivity 6.52)
PD084485: MTOR (biochemical pActivity 8.96); PIK3CA (biochemical pActivity 6.3)
PD082253: MTOR (biochemical pActivity 9.0); PIK3CA (biochemical pActivity 6.05)
PD082568: MTOR (biochemical pActivity 9.0); PIK3CA (biochemical pActivity 7.55)
PD081147: MTOR (biochemical pActivity 9.0); PIK3CA (biochemical pActivity 7.77)
QL-IX-55: MTOR (biochemical pActivity 9.0); PIK3CA (cellular pActivity 6.6)
PD081805: MTOR (biochemical pActivity 9.03); PIK3CA (biochemical pActivity 7.37)
mTOR inhibitor 9a: MTOR (biochemical pActivity 9.05); PIK3CA (biochemical pActivity 6.37)
PD082969: MTOR (biochemical pActivity 9.05); PIK3CA (biochemical pActivity 6.65)
PD082680: MTOR (biochemical pActivity 9.1); PIK3CA (biochemical pActivity 6.41)
PD084790: MTOR (biochemical pActivity 9.13); PIK3CA (biochemical pActivity 6.57)
PD085313: MTOR (biochemical pActivity 9.14); PIK3CA (biochemical pActivity 7.54)
mTOR inhibitor 9b: MTOR (biochemical pActivity 9.15); PIK3CA (biochemical pActivity 5.9)
mTOR inhibitor 9c: MTOR (biochemical pActivity 9.15); PIK3CA (biochemical pActivity 6.08)
PD081163: MTOR (biochemical pActivity 9.15); PIK3CA (biochemical pActivity 7.29)
PD081323: MTOR (biochemical pActivity 9.17); PIK3CA (biochemical pActivity 7.52)
PD081171: MTOR (biochemical pActivity 9.27); PIK3CA (biochemical pActivity 6.53)
PD085387: MTOR (biochemical pActivity 9.28); PIK3CA (biochemical pActivity 6.11)
PD084708: MTOR (biochemical pActivity 9.34); PIK3CA (biochemical pActivity 7.2)
PD080738: MTOR (biochemical pActivity 9.35); PIK3CA (biochemical pActivity 8.08)
PD081482: MTOR (biochemical pActivity 9.37); PIK3CA (biochemical pActivity 8.15); PIK3CG (biochemical pActivity 7.01)
PD084063: MTOR (biochemical pActivity 9.41); PIK3CA (biochemical pActivity 7.0)
PD085086: MTOR (biochemical pActivity 9.48); PIK3CA (biochemical pActivity 6.15)
PD083771: MTOR (biochemical pActivity 9.49); PIK3CA (biochemical pActivity 8.46); PIK3CG (biochemical pActivity 7.61)
PD081358: MTOR (biochemical pActivity 9.51); PIK3CA (biochemical pActivity 8.44); PIK3CG (biochemical pActivity 7.76)
PD083090: MTOR (biochemical pActivity 9.52); PIK3CA (biochemical pActivity 6.64)
mTOR inhibitor 13: MTOR (biochemical pActivity 9.54); PIK3CA (biochemical pActivity 6.92)
PD080843: MTOR (biochemical pActivity 9.59); PIK3CA (biochemical pActivity 5.34)
PD082791: MTOR (biochemical pActivity 9.66); PIK3CA (biochemical pActivity 5.29)
PD085284: MTOR (biochemical pActivity 9.66); PIK3CA (biochemical pActivity 5.74)
PD082359: MTOR (biochemical pActivity 9.92); PIK3CA (biochemical pActivity 6.57)
PD083585: MTOR (biochemical pActivity 9.92); PIK3CA (biochemical pActivity 6.63)
Supercinnamaldehyde: MTOR (cellular pActivity 4.63)
Bromoacetyl alprenolol menthane: MTOR (cellular pActivity 4.65)
Nemadipine A: MTOR (cellular pActivity 4.7)
